Set: TG(20:0/22:2(13Z,16Z)/22:5(7Z,10Z,13Z,16Z,19Z))
Species: Homo sapiens
Database: Harmonizome dataset HMDB Metabolites of Enzymes
Link: http://www.hmdb.ca/metabolites/HMDB46020
Set type: metabolite
Association: protein-metabolite associations by manual literature curation
Measurement: association by literature curation

Genes (34):
CPT1B, PNPLA4, PNPLA3, APOE, CEL, LIPG, APOB, CPT1A, PNLIPRP1, APOA5, LIPC, CES1, CETP, MOGAT1, PLB1, LIPA, DGAT2, APOA4, CPT2, DGAT1, MOGAT2, APOA1, SLC27A1, P4HB, LIPF,
APOC3, LIPE, MTTP, MOGAT3, LPL, PNLIP, PNLIPRP2, CD36, MGLL
